# GOBP_POSITIVE_REGULATION_OF_RESPONSE_TO_NUTRIENT_LEVELS

Organism: Homo sapiens
Source: MSigDB 2026.2.Hs, GO biological process

positive regulation of response to nutrient levels

Members (7):
AGRP, FBN1, GHRL, GHSR, MGRN1, NPY, NR1H4

Exact source: GO:0032109
